Structure: limb bud
Species: Mus musculus
Database: Alliance of Genome Resources curated wild-type expression
Identifier: EMAPA:35944
Parent terms: is a limb primordium
Child terms with annotated genes: forelimb bud (924); hindlimb bud (541)
Aspect: anatomical structure
Further genes annotated only to more specific terms: 810

Genes expressed here (293):
- Aimp1: (TS15, RNA in situ) PMID:9770485
- Aldh1a2: (TS18, RNA in situ) PMID:22387209; (TS19, RNA in situ) PMID:22387209
- Alkbh1: (TS17, RNA in situ) PMID:21072209
- Alx4: (TS19, RNA in situ) PMID:24146773; (TS17, RNA in situ) PMID:24146773; 2 more
- Alyref: (TS17, RNA in situ) PMID:24146773; (TS15, RNA in situ) PMID:24146773; 1 more
- Amfr: (TS15, RNA in situ) PMID:18537943; (TS19, RNA in situ) PMID:18537943; 1 more
- Ano6: (TS18, RNA in situ) PMID:33497014
- Arid3a: (TS19, RNA in situ) PMID:24146773; (TS17, RNA in situ) PMID:24146773; 1 more
- Atf1: (TS15, RNA in situ) PMID:24146773; (TS19, RNA in situ) PMID:24146773; 1 more
- Atoh8: (TS15, knock-in reporter) PMID:23836893; (TS19, RNA in situ) PMID:25578518; 1 more
- Bach1: (TS19, RNA in situ) PMID:24146773; (TS17, RNA in situ) PMID:24146773; 1 more
- Baiap2: (TS17, immunohistochemistry) PMID:28067313
- Bak1: (TS17, RNA in situ) PMID:29775594
- Bax: (TS17, RNA in situ) PMID:29775594
- Bcl11a: (TS17, knock-in reporter) PMID:27453576
- Bhlha9: (TS15, knock-in reporter) PMID:24852374
- Bmp2: (TS17, RNA in situ) PMID:8651889
- Bmp4: (TS19, RNA in situ) PMID:23994639; (TS17, RNA in situ) PMID:22819676
- Bmp7: (TS14, knock-in reporter) PMID:17936743; (TS19, RNA in situ) PMID:23994639
- Cacna1c: (TS19, knock-in reporter) PMID:23549079
- Cand2: (TS18, RNA in situ) PMID:12207886
- Carm1: (TS19, RNA in situ) PMID:24146773; (TS15, RNA in situ) PMID:19598128; 2 more
- Casp3: (TS16, immunohistochemistry) PMID:22573616
- Cdk4: (TS19, RNA in situ) PMID:24146773; (TS17, RNA in situ) PMID:24146773; 1 more
- Cebpa: (TS17, RNA in situ) PMID:24146773
- Cfl1: (TS17, RNA in situ) PMID:15649475
- Cibar1 (CBY1 interacting BAR domain containing 1): (TS19, immunohistochemistry) PMID:30395363
- Cirsr: (TS19, RNA in situ) PMID:24146773; (TS15, RNA in situ) PMID:24146773; 1 more
- Cited1: (TS19, RNA in situ) PMID:24146773; (TS17, RNA in situ) PMID:24146773
- Cited2: (TS15, RNA in situ) PMID:19598128
- Cnbp: (TS17, RNA in situ) PMID:24146773; (TS17, RNA in situ) PMID:17335846; 2 more
- Cnih1: (TS19, RT-PCR) PMID:10022955
- Cnih2: (TS19, RT-PCR) PMID:10022955
- Cnot9: (TS17, RNA in situ) PMID:24146773; (TS19, RNA in situ) PMID:24146773
- Col1a1: (TS19, RT-PCR) PMID:8806434; (TS17, RNA in situ) PMID:8785585
- Col1a2: (TS17, RNA in situ) PMID:8785585
- Col2a1: (TS19, RNA in situ) PMID:20940257; (TS17, RNA in situ) PMID:9755172
- Col6a1: (TS19, RT-PCR) PMID:8806434
- Col6a2: (TS19, RT-PCR) PMID:8806434
- Col6a3 (collagen, type VI, alpha 3): (TS19, RT-PCR) PMID:8806434
- Crabp2: (TS15, RNA in situ) PMID:8075432
- Creb3: (TS19, RNA in situ) PMID:24146773
- Crebbp: (TS17, immunohistochemistry) PMID:10610021; (TS19, immunohistochemistry) PMID:10610021
- Crk: (TS17, RNA in situ) PMID:32041892
- Crkl (Crk like proto-oncogene, adaptor protein): (TS17, RNA in situ) PMID:32041892
- Ctbp2: (TS15, RNA in situ) PMID:24146773; (TS19, RNA in situ) PMID:24146773; 1 more
- Cul5: (TS15, knock-in reporter) PMID:30269386
- Cyp26b1: (TS16, RNA in situ) PMID:22387209; (TS17, RNA in situ) PMID:22387209; 2 more
- Dach1: (TS18, western) PMID:11543628
- Dbx2: (TS18, RNA in situ) PMID:33497014
- Dkk1: (TS19, RNA in situ) PMID:24479159
- Dlk1: (TS16, RNA in situ) PMID:24860997; (TS18, RNA in situ) PMID:24860997
- Dlx2: (TS19, RNA in situ) PMID:24146773; (TS15, RNA in situ) PMID:24146773; 1 more
- Dlx3: (TS15, RNA in situ) PMID:24146773; (TS19, RNA in situ) PMID:24146773; 1 more
- Dlx4: (TS15, RNA in situ) PMID:24146773; (TS17, RNA in situ) PMID:24146773; 1 more
- Dlx5: (TS19, RNA in situ) PMID:24146773; (TS15, RNA in situ) PMID:24146773; 2 more
- Dmrt2: (TS19, RNA in situ) PMID:24146773
- Dmrtc2: (TS19, RNA in situ) PMID:24146773
- Dock1: (TS19, immunohistochemistry) PMID:18820033; (TS19, RNA in situ) PMID:18820033
- Dvl3: (TS17, RNA in situ) PMID:8922524
- Ebf1: (TS19, RNA in situ) PMID:24146773; (TS17, RNA in situ) PMID:24146773
- Efnb1: (TS17, RNA in situ) PMID:24056079; (TS19, RNA in situ) PMID:24056079
- Egfl7 (EGF-like domain 7): (TS17, knock-in reporter) PMID:9986727; (TS19, knock-in reporter) PMID:9986727; 1 more
- Egr1: (TS19, RNA in situ) PMID:24146773
- Ell2: (TS17, RNA in situ) PMID:24146773; (TS19, RNA in situ) PMID:24146773; 1 more
- Emilin2: (TS17, RNA in situ) PMID:14996434
- Emx2: (TS17, RNA in situ) PMID:24146773; (TS15, RNA in situ) PMID:24146773; 1 more
- En1: (TS15, RNA in situ) PMID:24146773; (TS16, immunohistochemistry) PMID:1680044; 2 more
- En2: (TS16, immunohistochemistry) PMID:1680044
- Eomes: (TS19, RNA in situ) PMID:24146773
- Ep300: (TS15, immunohistochemistry) PMID:19598128; (TS19, immunohistochemistry) PMID:10610021; 1 more
- Epas1: (TS17, RNA in situ) PMID:24146773; (TS15, RNA in situ) PMID:24146773
- Epha3: (TS15, RNA in situ) PMID:7522971
- Epha4: (TS18, RNA in situ) PMID:7522971
- Epha7: (TS18, RNA in situ) PMID:8750872
- Etv5 (ets variant 5): (TS15, RNA in situ) PMID:24146773; (TS15, knock-in reporter) PMID:30923534; 3 more
- Evx1: (TS19, RNA in situ) PMID:7579515
- Evx2: (TS19, RNA in situ) PMID:7579515; (TS19, RNA in situ) PMID:24146773
- Fbln1: (TS17, knock-in reporter) PMID:18538758
- Fli1 (Fli1 proto-oncogene, ETS transcription factor): (TS17, RNA in situ) PMID:24146773; (TS19, RNA in situ) PMID:24146773
- Foxb1: (TS19, RNA in situ) PMID:24146773; (TS17, RNA in situ) PMID:24146773
- Foxc2: (TS19, RNA in situ) PMID:24146773
- Foxd1: (TS19, RNA in situ) PMID:24146773; (TS17, RNA in situ) PMID:24146773
- Foxf1: (TS18, RNA in situ) PMID:17962963
- Foxp4: (TS19, RNA in situ) PMID:24146773; (TS17, RNA in situ) PMID:24146773
- Fus (fused in sarcoma): (TS19, RNA in situ) PMID:24146773; (TS17, RNA in situ) PMID:24146773
- Gas1: (TS17, RNA in situ) PMID:11456441; (TS15, RNA in situ) PMID:11456441
- Gata2: (TS19, RNA in situ) PMID:24146773
- Gbx2: (TS15, RNA in situ) PMID:24146773; (TS17, RNA in situ) PMID:24146773; 1 more
- Gdf11: (TS17, RNA in situ) PMID:31819086; (TS17, knock-in reporter) PMID:31819086
- Gli1: (TS19, RNA in situ) PMID:18832070; (TS19, RNA in situ) PMID:21292980; 7 more
- Gli2: (TS19, RNA in situ) PMID:24146773; (TS17, RNA in situ) PMID:24146773
- Gli3: (TS19, RNA in situ) PMID:24146773; (TS19, RNA in situ) PMID:21292980; 7 more
- Golga5: (TS19, RNA in situ) PMID:28509431; (TS17, RNA in situ) PMID:28509431
- Golgb1: (TS17, RNA in situ) PMID:28509431; (TS19, RNA in situ) PMID:28509431
- Gpi1: (TS17, RNA in situ) PMID:18537943; (TS15, RNA in situ) PMID:18537943; 1 more
- Grem1: (TS17, RNA in situ) PMID:23994639; (TS19, RNA in situ) PMID:23994639; 2 more
- Gsc: (TS19, RNA in situ) PMID:24146773; (TS17, RNA in situ) PMID:24146773
- H13: (TS17, RNA in situ) PMID:12972007
- Hand2: (TS19, RNA in situ) PMID:18832070; (TS19, RNA in situ) PMID:34750251; 6 more
- Hand2os1: (TS17, RNA in situ) PMID:27783597
- Hdac1: (TS15, RNA in situ) PMID:12032080
- Hes1: (TS17, RNA in situ) PMID:24146773; (TS19, RNA in situ) PMID:24146773; 1 more
- Hey1: (TS17, RNA in situ) PMID:24146773; (TS19, RNA in situ) PMID:24146773
- Hgf: (TS16, RNA in situ) PMID:8631159
- Hira: (TS17, RNA in situ) PMID:9063745
- Hmgcs1: (TS19, RNA in situ) PMID:24146773
- Hmgn1 (high mobility group nucleosomal binding domain 1): (TS17, western) PMID:16382150; (TS17, RT-PCR) PMID:16382150
- Hnrnpab (heterogeneous nuclear ribonucleoprotein A/B): (TS15, RNA in situ) PMID:24146773; (TS19, RNA in situ) PMID:24146773; 1 more
- Hoxa10: (TS19, RNA in situ) PMID:24146773
- Hoxa11 (homeobox A11): (TS17, RNA in situ) PMID:24146773; (TS15, RNA in situ) PMID:24146773; 1 more
- Hoxa13: (TS17, RNA in situ) PMID:18245445
- Hoxa7: (TS17, RNA in situ) PMID:24146773; (TS15, RNA in situ) PMID:24146773; 1 more
- Hoxa9: (TS17, RNA in situ) PMID:24146773; (TS15, RNA in situ) PMID:24146773; 1 more
- Hoxb1: (TS15, RNA in situ) PMID:24146773
- Hoxb13: (TS19, RNA in situ) PMID:24146773
- Hoxb5: (TS17, RNA in situ) PMID:24146773; (TS15, RNA in situ) PMID:24146773
- Hoxc10: (TS15, RNA in situ) PMID:24146773; (TS17, RNA in situ) PMID:24146773; 1 more
- Hoxc5 (homeobox C5): (TS15, RNA in situ) PMID:24146773; (TS17, RNA in situ) PMID:24146773; 1 more
- Hoxc6: (TS19, RNA in situ) PMID:24146773; (TS17, RNA in situ) PMID:24146773; 1 more
- Hoxd10: (TS17, RNA in situ) PMID:24146773; (TS15, RNA in situ) PMID:24146773; 1 more
- Hoxd11: (TS17, RNA in situ) PMID:20159594
- Hoxd12: (TS19, RNA in situ) PMID:34750251; (TS19, RNA in situ) PMID:24146773; 1 more
- Hoxd13 (homeobox D13): (TS19, RNA in situ) PMID:23994639; (TS19, RNA in situ) PMID:21292980; 2 more
- Hoxd4: (TS19, RNA in situ) PMID:24146773; (TS15, RNA in situ) PMID:24146773; 1 more
- Hoxd9: (TS15, RNA in situ) PMID:24146773; (TS17, RNA in situ) PMID:24146773; 1 more
- Hsp90ab1: (TS19, RNA in situ) PMID:24146773; (TS15, RNA in situ) PMID:24146773; 1 more
- Hspg2: (TS19, immunohistochemistry) PMID:11357198; (TS17, northern) PMID:11357198; 1 more
- Id3: (TS15, RNA in situ) PMID:24146773; (TS17, RNA in situ) PMID:24146773; 1 more
- Ift57: (TS17, RNA in situ) PMID:17027958; (TS15, RNA in situ) PMID:17027958
- Igfbp2: (TS18, RNA in situ) PMID:10926090
- Impa1: (TS17, RNA in situ) PMID:23205734; (TS15, RNA in situ) PMID:23205734
- Impa2: (TS15, RNA in situ) PMID:23205734; (TS17, RNA in situ) PMID:23205734
- Irx3: (TS15, RNA in situ) PMID:24146773; (TS17, RNA in situ) PMID:24146773; 1 more
- Irx5: (TS17, RNA in situ) PMID:24146773; (TS15, RNA in situ) PMID:24146773; 1 more
- Isl2: (TS15, RNA in situ) PMID:24146773; (TS19, RNA in situ) PMID:24146773; 1 more
- Jag1: (TS17, RNA in situ) PMID:12244551
- Jarid2: (TS17, RNA in situ) PMID:24146773; (TS19, RNA in situ) PMID:24146773; 1 more
- Kank1: (TS19, RNA in situ) PMID:24146773; (TS17, RNA in situ) PMID:24146773
- Kctd5: (TS17, RNA in situ); (TS15, RNA in situ); 1 more
- Khdrbs1: (TS19, RNA in situ) PMID:24146773; (TS15, RNA in situ) PMID:24146773; 1 more
- Krt5: (TS17, immunohistochemistry) PMID:26690418; (TS15, immunohistochemistry) PMID:26690418
- Lef1: (TS15, RNA in situ) PMID:24146773; (TS17, RNA in situ) PMID:24146773; 1 more
- Lhx2: (TS14, RNA in situ) PMID:19146846; (TS15, RNA in situ) PMID:24146773; 2 more
- Lmo2 (LIM domain only 2): (TS15, RNA in situ) PMID:24146773; (TS17, RNA in situ) PMID:24146773; 1 more
- Lmo4: (TS15, RNA in situ) PMID:24146773; (TS17, RNA in situ) PMID:24146773; 1 more
- Lmx1b: (TS17, RNA in situ) PMID:10943837; (TS17, RNA in situ) PMID:24146773; 2 more
- Maged1 (MAGE family member D1): (TS17, RNA in situ) PMID:12754255
- Mapk1: (TS17, immunohistochemistry) PMID:12925581; (TS14, immunohistochemistry) PMID:12925581
- Mapk3: (TS14, immunohistochemistry) PMID:12925581; (TS17, immunohistochemistry) PMID:12925581
- Mbd2: (TS19, RNA in situ) PMID:24146773; (TS15, RNA in situ) PMID:24146773; 1 more
- Mcm2: (TS17, RNA in situ) PMID:24146773; (TS15, RNA in situ) PMID:24146773; 1 more
- Mdfi: (TS19, RNA in situ) PMID:8797820
- Mecom: (TS19, knock-in reporter) PMID:34407416; (TS15, knock-in reporter) PMID:34407416
- Megf8 (multiple EGF-like-domains 8): (TS15, RNA in situ) PMID:24052814; (TS17, RNA in situ) PMID:24052814
- Meis1: (TS19, RNA in situ) PMID:10586884; (TS19, RNA in situ) PMID:24146773; 2 more
- Meis2: (TS15, RNA in situ) PMID:24146773; (TS19, RNA in situ) PMID:9337138; 4 more
- Melk: (TS17, RNA in situ) PMID:10417823
- Meox1: (TS17, RNA in situ) PMID:24146773; (TS19, RNA in situ) PMID:24146773
- Meox2: (TS17, RNA in situ) PMID:24146773; (TS19, RNA in situ) PMID:24146773
- Mest: (TS15, RNA in situ) PMID:24449834
- Met: (TS17, RNA in situ) PMID:8408200; (TS16, RNA in situ) PMID:8631159
- Mga: (TS15, RNA in situ) PMID:10601024; (TS17, RNA in situ) PMID:10601024; 1 more
- Mir205 (microRNA 205): (TS19, knock-in reporter) PMID:24116130; (TS19, knock-in reporter) PMID:22570807
- Mir205hg (Mir205 host gene): (TS19, RNA in situ) PMID:30982661; (TS15, RNA in situ) PMID:30982661; 1 more
- Mir214: (TS17, RNA in situ) PMID:20534588
- Mir335: (TS15, RNA in situ) PMID:24449834
- Mirc25: (TS19, knock-in reporter) PMID:22570807
- Mllt3: (TS19, RNA in situ) PMID:24146773; (TS17, RNA in situ) PMID:24146773
- Mmrn1: (TS17, RNA in situ) PMID:14996434
- Msc: (TS17, RNA in situ) PMID:25220152
- Msx1: (TS19, RNA in situ) PMID:24146773; (TS19, RNA in situ) PMID:28710291; 3 more
- Msx2: (TS19, RNA in situ) PMID:9207129; (TS19, RNA in situ) PMID:28710291; 3 more
- Mthfd2l: (TS15, RNA in situ) PMID:24733394; (TS19, RNA in situ) PMID:24733394; 1 more
- Mycn (Mycn proto-oncogene, bHLH transcription factor): (TS19, RNA in situ) PMID:24146773; (TS15, RNA in situ) PMID:24146773; 1 more
- Myf5: (TS19, RNA in situ) PMID:19100730; (TS19, RNA in situ) PMID:24146773; 3 more
- Myo10: (TS17, knock-in reporter) PMID:30679680
- Myod1: (TS19, RNA in situ) PMID:18820033; (TS16, RNA in situ) PMID:11458388
- Myog: (TS19, northern) PMID:11357198; (TS19, RNA in situ) PMID:24146773
- Ncor2: (TS17, RNA in situ) PMID:24146773; (TS19, RNA in situ) PMID:24146773; 1 more
- Ndn: (TS17, RNA in situ) PMID:24146773; (TS19, RNA in situ) PMID:24146773
- Nfatc4 (nuclear factor of activated T cells, cytoplasmic, calcineurin dependent 4): (TS19, RNA in situ) PMID:24146773; (TS15, RNA in situ) PMID:24146773; 1 more
- Nfia: (TS19, RNA in situ) PMID:24146773; (TS17, RNA in situ) PMID:24146773; 1 more
- Nfil3: (TS19, RNA in situ) PMID:24146773; (TS17, RNA in situ) PMID:24146773; 1 more
- Nop2: (TS15, RNA in situ) PMID:24146773; (TS17, RNA in situ) PMID:24146773; 1 more
- Notch4: (TS17, RNA in situ) PMID:9189758
- Nr2f2: (TS17, RNA in situ) PMID:24146773; (TS19, RNA in situ) PMID:24146773; 1 more
- Nrdc: (TS17, RNA in situ) PMID:9479496
- Nsmce3 (NSE3 homolog, SMC5-SMC6 complex component): (TS19, RNA in situ) PMID:24146773; (TS17, RNA in situ) PMID:24146773
- Ofd1: (TS19, RT-PCR) PMID:20920500
- Osr1: (TS17, knock-in reporter) PMID:16223478
- Osr2: (TS17, RNA in situ) PMID:24146773; (TS19, RNA in situ) PMID:24146773
- Otx2 (orthodenticle homeobox 2): (TS19, RNA in situ) PMID:24146773
- Patz1: (TS17, RNA in situ) PMID:22886576
- Pax1: (TS17, RNA in situ) PMID:24146773; (TS17, RNA in situ) PMID:14504237; 1 more
- Pax3: (TS15, RNA in situ) PMID:9200655; (TS15, RNA in situ) PMID:24146773; 3 more
- Pax9: (TS17, RNA in situ) PMID:24146773; (TS19, RNA in situ) PMID:34750251; 1 more
- Pbx1: (TS19, immunohistochemistry) PMID:10586884
- Pbx2: (TS19, RNA in situ) PMID:24146773; (TS17, RNA in situ) PMID:24146773; 1 more
- Pcsk5: (TS17, RNA in situ) PMID:28446132
- Pdlim1: (TS15, RNA in situ) PMID:24146773; (TS19, RNA in situ) PMID:24146773
- Pdlim4: (TS15, RNA in situ) PMID:24146773; (TS17, RNA in situ) PMID:24146773; 1 more
- Peg3: (TS19, RNA in situ) PMID:24146773; (TS17, RNA in situ) PMID:24146773; 1 more
- Phf12: (TS19, RNA in situ) PMID:24146773; (TS17, RNA in situ) PMID:24146773
- Phf5a: (TS17, RNA in situ) PMID:24146773; (TS15, RNA in situ) PMID:24146773; 1 more
- Pias4: (TS19, RNA in situ) PMID:10854042
- Pitx1: (TS17, RNA in situ) PMID:24146773; (TS15, RNA in situ) PMID:9186059; 2 more
- Pitx3: (TS15, RNA in situ) PMID:24146773; (TS17, RNA in situ) PMID:24146773; 1 more
- Pknox2: (TS17, RNA in situ) PMID:24146773; (TS19, RNA in situ) PMID:24146773
- Plod1: (TS15, RNA in situ) PMID:16996725
- Plod2: (TS15, RNA in situ) PMID:16996725
- Plod3: (TS15, RNA in situ) PMID:16996725
- Pnrc1: (TS19, RNA in situ) PMID:24146773
- Polr2e: (TS19, RNA in situ) PMID:24146773; (TS15, RNA in situ) PMID:24146773; 1 more
- Pou2f2: (TS19, RNA in situ) PMID:24146773
- Prdm1 (PR domain containing 1, with ZNF domain): (TS15, RNA in situ) PMID:24146773; (TS19, RNA in situ) PMID:24146773; 1 more
- Prrx1: (TS17, RNA in situ) PMID:24146773; (TS17, RNA in situ) PMID:1360403; 2 more
- Ptch1: (TS19, RNA in situ) PMID:21292980; (TS17, RNA in situ) PMID:21292980
- Ptpn12: (TS16, RNA in situ) PMID:17070019
- Ptprg: (TS17, knock-in reporter) PMID:16782895
- Rarb: (TS18, RNA in situ) PMID:22387209; (TS16, RNA in situ) PMID:22387209
- Rarg: (TS17, RNA in situ) PMID:12486767
- Rfng: (TS15, knock-in reporter) PMID:19479951
- Ror1: (TS17, RNA in situ) PMID:12754255
- Ror2 (receptor tyrosine kinase-like orphan receptor 2): (TS17, RNA in situ) PMID:12754255
- Runx1: (TS19, RNA in situ) PMID:24146773
- Runx1t1 (RUNX1 translocation partner 1): (TS19, RNA in situ) PMID:24146773; (TS17, RNA in situ) PMID:24146773
- Runx2: (TS17, RNA in situ) PMID:24146773; (TS19, RNA in situ) PMID:24146773
- Ruvbl1: (TS17, RNA in situ) PMID:24146773; (TS19, RNA in situ) PMID:24146773; 1 more
- Ruvbl2: (TS19, RNA in situ) PMID:24146773; (TS15, RNA in situ) PMID:24146773; 1 more
- Rwdd2b: (TS17, RNA in situ) PMID:10729227
- Sall3: (TS15, RNA in situ) PMID:24146773; (TS19, RNA in situ) PMID:24146773; 1 more
- Sall4: (TS17, RNA in situ) PMID:24146773; (TS15, RNA in situ) PMID:24146773; 1 more
- Samd1: (TS17, RT-PCR) PMID:36810619
- Scx: (TS17, RNA in situ) PMID:24146773; (TS15, RNA in situ) PMID:24146773; 1 more
- Sdc1: (TS17, northern) PMID:11357198; (TS19, northern) PMID:11357198
- Sdc3: (TS19, northern) PMID:11357198
- Sema6a: (TS19, RNA in situ) PMID:9204478
- Shh: (TS17, RNA in situ) PMID:23994639; (TS17, RNA in situ) PMID:9988878; 9 more
- Shox2: (TS17, RNA in situ) PMID:18514492
- Six1: (TS15, RNA in situ) PMID:24146773; (TS19, RNA in situ) PMID:24146773; 1 more
- Skil: (TS14, RNA in situ) PMID:8834472; (TS17, RNA in situ) PMID:8834472
- Slc19a1: (TS17, immunohistochemistry) PMID:12887734; (TS15, immunohistochemistry) PMID:12887734; 3 more
- Smarca4: (TS19, RNA in situ) PMID:24146773; (TS17, RNA in situ) PMID:24146773; 1 more
- Smarce1: (TS17, RNA in situ) PMID:24146773; (TS19, RNA in situ) PMID:24146773; 1 more
- Smyd1: (TS19, RNA in situ) PMID:24146773
- Snip1: (TS19, RNA in situ) PMID:24146773
- Sox11: (TS19, RNA in situ) PMID:9337129; (TS17, RNA in situ) PMID:9337129; 1 more
- Sox12: (TS15, RNA in situ) PMID:20596238
- Sox4: (TS15, RNA in situ) PMID:20596238
- Sox5: (TS17, RNA in situ) PMID:9755172
- Sox6: (TS17, RNA in situ) PMID:9755172
- Sox8: (TS19, knock-in reporter) PMID:11564878; (TS17, knock-in reporter) PMID:11564878; 2 more
- Sox9: (TS19, western) PMID:8787755; (TS19, RNA in situ) PMID:24146773; 6 more
- Sp6: (TS17, RNA in situ) PMID:24146773; (TS19, RNA in situ) PMID:24146773; 1 more
- Sp8: (TS15, RNA in situ) PMID:24146773; (TS19, RNA in situ) PMID:24146773; 1 more
- Spint1: (TS15, RNA in situ) PMID:17174946
- Spry1: (TS14, RNA in situ) PMID:20459789; (TS15, RNA in situ) PMID:20459789; 1 more
- Srsf10: (TS19, RNA in situ) PMID:24146773; (TS17, RNA in situ) PMID:24146773; 1 more
- St14: (TS15, RNA in situ) PMID:17174946
- Stc1: (TS15, RNA in situ) PMID:11691643; (TS15, immunohistochemistry) PMID:11691643
- Strap: (TS17, RNA in situ) PMID:24146773; (TS19, RNA in situ) PMID:24146773; 1 more
- Taf1: (TS15, RNA in situ) PMID:24146773; (TS17, RNA in situ) PMID:24146773; 1 more
- Tango2: (TS14, RNA in situ) PMID:8268909
- Tasp1: (TS17, RNA in situ) PMID:25664857
- Tbx15 (T-box 15): (TS19, RNA in situ) PMID:24146773; (TS17, RNA in situ) PMID:24146773; 1 more
- Tbx18: (TS17, RNA in situ) PMID:24146773; (TS19, RNA in situ) PMID:24146773
- Tbx2: (TS17, RNA in situ) PMID:24146773; (TS15, RNA in situ) PMID:24146773; 2 more
- Tbx3: (TS15, RNA in situ) PMID:24146773; (TS19, RNA in situ) PMID:24146773; 1 more
- Tbx5: (TS15, RNA in situ) PMID:21304516
- Tcf7: (TS19, RNA in situ) PMID:24146773; (TS17, RNA in situ) PMID:24146773; 1 more
- Tcf7l2: (TS19, RNA in situ) PMID:24146773; (TS17, RNA in situ) PMID:24146773
- Tead2: (TS19, RNA in situ) PMID:24146773; (TS15, RNA in situ) PMID:24146773; 1 more
- Tgif1: (TS15, RNA in situ) PMID:29391420
- Tle5: (TS15, RNA in situ) PMID:24146773; (TS17, RNA in situ) PMID:24146773; 1 more
- Tmem132a (transmembrane protein 132A): (TS17, knock-in reporter) PMID:35950911; (TS15, RNA in situ) PMID:35950911; 2 more
- Tmem204: (TS17, RNA in situ) PMID:20439428
- Trp63: (TS15, RNA in situ) PMID:24146773; (TS17, RNA in situ) PMID:24146773; 1 more
- Tsc22d1: (TS17, RNA in situ) PMID:24146773; (TS19, RNA in situ) PMID:24146773
- Tshz1: (TS17, RNA in situ) PMID:17586487; (TS17, RNA in situ) PMID:24146773; 1 more
- Tshz2: (TS17, RNA in situ) PMID:11668608
- Twist1: (TS15, RNA in situ) PMID:14724733
- Ufd1: (TS15, RNA in situ) PMID:10024240
- Vcan: (TS19, RNA in situ) PMID:9486530
- Wnt5a: (TS17, RNA in situ) PMID:18245445
- Wwtr1: (TS19, RNA in situ) PMID:24146773
- Ybx1 (Y box protein 1): (TS17, RNA in situ) PMID:24146773; (TS19, RNA in situ) PMID:24146773; 1 more
- Ybx3: (TS17, RNA in situ) PMID:24146773; (TS15, RNA in situ) PMID:24146773; 1 more
- Zbtb16: (TS14, RNA in situ) PMID:7892256; (TS17, RNA in situ) PMID:7892256; 1 more
- Zbtb18: (TS17, RNA in situ) PMID:24146773; (TS19, RNA in situ) PMID:24146773
- Zfp219 (zinc finger protein 219): (TS19, RNA in situ) PMID:20940257; (TS19, RNA in situ) PMID:24146773; 1 more
- Zfp385a: (TS19, RNA in situ) PMID:24146773; (TS15, RNA in situ) PMID:24146773; 1 more
- Zic2: (TS15, RNA in situ) PMID:29391420
